# 17683608-TableS1

Organism: Homo sapiens
Source: Harmonizome dataset GeneSigDB Published Gene Signatures
Set type: PubMedID
Association: gene-PubMedID associations by PubMedID of publication reporting gene signature
Measurement: association by data aggregation

Genes (481):
FRMPD1, TMEM120B, FBXO2, CD28, FHOD3, FOXQ1, FBXO6, HNF4A, SLC35E1, EIF2AK3, EPHB3, GKN2, RPIA, MYOCD, TXNDC12, TBL2, FXYD3, MERTK, SOCS3, ADPRHL1, ICAM4, PIK3CB, PIP4K2C, ABHD2, ICMT,
SLC39A8, CUBN, CCL17, BMPER, PRR15, SRGN, NOSTRIN, ATF3, CLIC3, F3, AIRN, SLC30A7, PCBD1, SPNS2, SEC61A1, PPP1R16B, FLRT3, ZDHHC7, CFI, NPPB, FGFR4, ABCD3, CYP27A1, LAMB1, RIPOR2,
PWWP3B, EEIG1, ATP1A1, NID2, DKKL1, GNAI1, PRKAA2, IGF2R, PATJ, NRCAM, LIMCH1, TXNDC11, CA12, GDAP2, EFHD2, RBP4, PLA2G12B, TFPI, SLC66A1, MME, ZFYVE21, VANGL1, CTNND2, GREB1, GATA6,
SMAD2, VPS37C, NKAIN4, KCNK13, COL4A2, SPINK1, PODXL, SLC35A3, TMEM108, SERAC1, RDH10, DCBLD1, VNN1, EPS8, SSR1, VSIR, RCAN1, ADORA1, WDR45, VIT, ASB17, SOX17, PDE4D, TMEM163, NTN3,
F2, KMT2C, TPBGL, HAMP, ADAMTS15, WNK2, GNPTAB, PXDN, WNT7B, AQP8, PLAC1, ASZ1, TM2D1, FZD4, CHST15, SLC22A1, LIFR, SLC38A9, DUSP11, C3AR1, THBD, DUSP16, NECAP1, RUSC1, HNF1B,
CRYGC, KRT23, ADAM8, RRAS2, TSHB, GPX2, UGT2B10, SSTR4, MTTP, SEPTIN4, FUT8, PPFIBP2, SLC45A3, SLC30A5, TEDC2, TEAD1, GAB2, LGMN, TFEC, SLC27A3, SLC39A2, ST3GAL6, PIK3AP1, LRPAP1, PTPN14,
TMC6, CACNA1D, KIT, DDAH2, MTFR1L, SCUBE2, TCF23, CAT, EPS8L2, HDC, GREB1L, TMEM140, MAD2L2, SLCO2A1, AGPAT4, RASSF3, TMEM214, GALE, PTPN3, AFP, TLNRD1, UPK1B, HKDC1, RREB1, PGA5,
HSDL1, AFG3L1P, DRP2, PARVB, LPAR2, GRAMD2B, AHSA2P, VSTM5, COL27A1, POLG, OSBPL6, BCR, RAB15, TMED9, PCGF5, MOB3B, CHN2, LORICRIN, LPAR3, LAMA1, PTK6, LAMA4, PIP5K1B, GGTA1P, RELT,
TMEM248, GATA4, WNK4, WARS1, ELMOD1, ORM1, NOCT, TSPAN14, STIL, CCDC120, AMPD2, SOAT1, TRPM6, SFMBT2, LCOR, SPATS2L, HMX2, CDH5, TBX3, PFKFB2, C1GALT1, TTR, ERO1A, SH3TC1, DNAAF1,
CLMN, KLF4, GDF9, ADAMTSL5, SLC34A2, MLEC, MAP4K5, ATP13A3, USP2, LRRC38, BEND5, PLOD1, DAB2, MITF, NHERF4, GMPPB, GLIPR2, LPCAT3, CDIPT, STRA6, CITED1, TNS4, LOXL2, ABCB1, ALG8,
IP6K2, ERI3, RAB3IL1, ARHGAP45, ARHGAP29, C11orf52, ESAM, RAB6B, SPON2, SLC43A3, SEMA6D, CDR2, CDK2, PTPRB, CA8, BACE2, QKI, GDPD5, YPEL2, NR4A3, ZBTB39, TMEM51, PAG1, ZFPM1, SPOCK1,
CLU, TSPAN8, UBIAD1, LIPG, GLIPR1, ENPEP, PDE1B, STARD10, MXI1, SPRY3, PSD4, PDIA5, C1orf21, LAMC1, COTL1, BAIAP2L1, ID4, WFDC1, RENBP, TMPRSS2, TNFRSF21, MBP, OPA3, P3H1, TEAD4,
GPX3, BIRC7, KLB, BCL2L13, APOH, MAN1A1, FGD6, ELMO3, TMEM144, SUSD2, LRRC1, NOG, TMEM74B, CDKN2A, CASKIN2, CDH6, CCND3, MOGS, SLC44A3, CLCN2, RHPN1, B4GALNT2, TINAGL1, SACK1H, PITX2,
LPCAT4, FGFR3, SOX7, PGM3, ST6GALNAC3, OGFOD2, OSTC, PHF21A, GLB1L2, TCF7L2, ARHGAP17, ABCA1, P3H2, MTMR10, SLC7A6, IGSF3, COL4A1, COL11A1, GJA5, RYR2, WDFY1, GALK1, FGF3, TUBB3, FOXA2,
C3orf52, KDR, ZNF282, MYL3, SPSB1, CLCN5, GPR146, NREP, TNNI1, IKZF4, KRT6A, KRT8, PLAUR, SNX25, USP46, PLAT, MAN1A2, ARHGAP6, WSB1, RASD1, GLS2, FAM3C, TSPAN2, DUSP4, SLCO2B1,
DPP4, NFXL1, SELENOS, ESRP2, PDXK, CYP26A1, ATP6V0B, CNDP1, LDLRAP1, DUSP9, FAM241A, IMPDH1, B4GALT3, EVA1A, TYRO3, DDAH1, SLC37A3, PRSS35, SUOX, FLT1, CD55, KIAA2013, ARHGEF28, SLC22A13, HSPB2,
STARD8, LYN, RARB, PTDSS1, MAFK, ABCB6, ADAMTS9, PTGER3, CORO2B, SEMA4C, FGF10, TMEM41B, TMEM150A, AKAP5, ASB7, ANKRD33B, GUCY2GP, SEMA4G, RARRES1, PVR, PDIA4, GOLT1B, FLVCR2, ERP29, PYY,
GTF2A1L, SRPRB, PDE4DIP, EPHX4, PRKCE, SH3TC2, DRAM2, CMKLR1, CTSH, RECQL5, CMTM7, NOL3, AS3MT, RMC1, PTH1R, PDGFRA, MAP3K5, SLC43A1, INTS6L, KLHL2, CAMK2A, ROBO1, IRS2, EPAS1, CARMIL1,
FST, GTF2IRD1, MYO5B, DKK1, ABHD3, RSPO3, PGM1, SERPING1, ENTPD7, ARSI, HS3ST1, NT5C3A, MYH7, FCER1G, PLOD3, PPP1R3B, TUFT1, PSPH, FABP3, SEC24A, PTGER4, TRPV1, OPLAH, KCNQ5, MCHR1,
C10orf88, GCNT1, PDLIM1, ZNF697, EFNA4, CLN6

Study: PMID:17683608
Link: http://genesigdb.org/genesigdb/signaturedetail.jsp?signatureId=17683608-TableS1
